GO term: transposable element silencing by piRNA-mediated heterochromatin formation
Species: Danio rerio
Database: Gene Ontology annotations
Description: A transposable element silencing mechanism in which a Piwi-associated RNA (piRNA) triggers heterochromatin assembly. Heterochromatin is a chromatin conformation that is refractory to transcription.
Identifier: GO:0141006
Parent terms: is a piRNA-mediated heterochromatin formation; is a transposable element silencing by heterochromatin formation
Aspect: biological process
Evidence codes: ISS sequence or structural similarity

Genes annotated directly (2):
- piwil1 (piwi-like RNA-mediated gene silencing 1): involved in, ISS
- tdrd9 (tudor domain containing 9): involved in, ISS
